Gene group: Ferredoxin family (FDX)
Species: Homo sapiens
Database: HGNC gene groups
Description: References: PMID:28001042.
Identifier: HGNC group 2115

Members (2):
- FDX1 (ferredoxin 1)
- FDX2 (ferredoxin 2)
